Aqueous Humor Production
Homo sapiens, Enrichr library Elsevier Pathway Collection

Set type: genes taking part in a curated pathway
Resource: http://www.transgene.ru/disease-pathways/

Genes (23):
- AQP1 (aquaporin 1 (Colton blood group))
- AQP11 (aquaporin 11)
- AQP4 (aquaporin 4)
- ATP1A1 (ATPase Na+/K+ transporting subunit alpha 1)
- ATP1A2 (ATPase Na+/K+ transporting subunit alpha 2)
- ATP1B2 (ATPase Na+/K+ transporting subunit beta 2)
- ATP1B3 (ATPase Na+/K+ transporting subunit beta 3)
- CA2 (carbonic anhydrase 2)
- CA7 (carbonic anhydrase 7)
- CLIC1 (CLIC family member 1)
- CLIC4 (CLIC family member 4)
- CLIC6 (CLIC family member 6)
- KCNA5 (potassium voltage-gated channel subfamily A member 5)
- KCND3 (potassium voltage-gated channel subfamily D member 3)
- KCNJ13 (potassium inwardly rectifying channel subfamily J member 13)
- KCNJ8 (potassium inwardly rectifying channel subfamily J member 8)
- KCNQ1 (potassium voltage-gated channel subfamily Q member 1)
- KCNS3 (potassium voltage-gated channel modifier subfamily S member 3)
- SCN4B (sodium voltage-gated channel beta subunit 4)
- SLC23A2 (solute carrier family 23 member 2)
- SLC4A2 (solute carrier family 4 member 2)
- SLC4A4 (solute carrier family 4 member 4)
- SLC9A6 (solute carrier family 9 member A6)
